GO term: negative regulation of p38MAPK cascade
Species: Candidozyma auris
Database: Gene Ontology annotations
Description: Any process that stops, prevents or reduces the frequency, rate or extent of p38MAPK cascade.
Identifier: GO:1903753
Synonyms: down regulation of p38 cascade; down regulation of p38 MAPK cascade; down regulation of p38MAPK cascade; down-regulation of p38 cascade; down-regulation of p38 MAPK cascade; down-regulation of p38MAPK cascade
Parent terms: is a negative regulation of MAPK cascade; is a regulation of p38MAPK cascade
Regulates: negatively regulates p38MAPK cascade
Aspect: biological process
Evidence codes: IEA electronic annotation

Genes annotated directly: acts upstream of or within, IEA (4):
- B9J08_000307
- B9J08_001439
- B9J08_001580
- B9J08_005458
